heat sensitivity: normal (sodium chloride)
Saccharomyces cerevisiae S288C, Saccharomyces Genome Database phenotype annotations

Parent terms: is a heat sensitivity: normal

Genes whose perturbation gives this phenotype (2):
- CDC34 (SCF E2 ubiquitin-protein ligase catalytic subunit CDC34): conditional, classical genetics, elevated temperature (37°C) PMID:17028344
- CDC53 (cullin CDC53): conditional, classical genetics, elevated temperature (37°C) PMID:17028344
